Organism: Homo sapiens
Source: Harmonizome dataset CM4AI U2OS Cell Map Protein Localization Assemblies
Set type: biological term
Association: protein-biological term associations from integrated AP-MS interactions and IF imaging
Measurement: association by data aggregation

Genes (7):
NELFB ZNF689 TRIM28 NELFE NELFCD ZNF8 NELFA

Gene set: NELF complex
A complex of five proteins, designated NELF-A, -B, -C, -D, and -E in human, that can physically associate with RNP polymerase II to induce transcriptional pausing. (Gene Ontology, GO_0032021)
